# protein deneddylation

Organism: Homo sapiens
Source: Gene Ontology annotations
Aspect: biological process
Evidence codes: IBA biological aspect of ancestor; IDA direct assay; IEA electronic annotation; IMP mutant phenotype

The removal of a ubiquitin-like protein of the NEDD8 type from a protein.

Genes annotated directly (11):
- COPS6 (COP9 signalosome subunit 6): involved in, IDA PMID:19141280; IEA
- COPS7A (COP9 signalosome subunit 7A): involved in, IDA PMID:19141280; IBA
- COPS7B (COP9 signalosome subunit 7B): involved in, IDA PMID:19141280; IBA
- COPS3 (COP9 signalosome subunit 3): involved in, IDA PMID:19141280
- COPS4 (COP9 signalosome subunit 4): involved in, IDA PMID:19141280; IMP PMID:21102408
- GPS1 (G protein pathway suppressor 1): involved in, IDA PMID:19141280; IBA
- COPS8 (COP9 signalosome subunit 8): involved in, IDA PMID:19141280; IEA
- COPS2 (COP9 signalosome subunit 2): involved in, IDA PMID:19141280; IBA
- SENP8 (SUMO peptidase family member, NEDD8 specific): involved in, IBA
- TOR1A (torsin family 1 member A): involved in, IMP PMID:21102408
- COPS5 (COP9 signalosome subunit 5): involved in, IDA PMID:19141280; IMP PMID:19214193

Identifier: GO:0000338
Parent terms: is a protein modification by small protein removal
